Organism: Mus musculus
Source: Gene Ontology annotations
Aspect: biological process
Evidence codes: IBA biological aspect of ancestor; IEA electronic annotation; ISO sequence orthology; ISS sequence or structural similarity

Genes annotated directly (4):
- Adss1 (adenylosuccinate synthase 1): involved in, IBA; ISO
- Adss2 (adenylosuccinate synthase 2): involved in, IBA; ISO; IEA
- Hprt1 (hypoxanthine phosphoribosyltransferase 1): involved in, ISS; IEA; ISO
- Nt5c2 (5'-nucleotidase, cytosolic II): involved in, ISS; IBA; ISO; IEA

Further genes annotated to more specific terms (20):
- Ada (adenosine deaminase)
- Adsl (adenylosuccinate lyase)
- Ampd1 (adenosine monophosphate deaminase 1)
- Ampd2 (adenosine monophosphate deaminase 2)
- Ampd3 (adenosine monophosphate deaminase 3)
- Aprt (adenine phosphoribosyl transferase)
- Atic (5-aminoimidazole-4-carboxamide ribonucleotide formyltransferase/IMP cyclohydrolase)
- Gart (phosphoribosylglycinamide formyltransferase)
- Gmpr (guanosine monophosphate reductase)
- Gmpr2 (guanosine monophosphate reductase 2)
- Nt5c (5',3'-nucleotidase, cytosolic)
- Nt5c1a (5'-nucleotidase, cytosolic IA)
- Paics (phosphoribosylaminoimidazole carboxylase, phosphoribosylaminoribosylaminoimidazole, succinocarboxamide synthetase)
- Pfas (phosphoribosylformylglycinamidine synthase (FGAR amidotransferase))
- Pnp (purine-nucleoside phosphorylase)
- Ppat (phosphoribosyl pyrophosphate amidotransferase)
- Uox (urate oxidase)
- Urad (ureidoimidazoline (2-oxo-4-hydroxy-4-carboxy-5) decarboxylase)
- Urah (urate (5-hydroxyiso-) hydrolase)
- Xdh (xanthine dehydrogenase)

GO term: IMP metabolic process
The chemical reactions and pathways involving IMP, inosine monophosphate.
Identifier: GO:0046040
Synonyms: IMP metabolism
Parent terms: is a purine ribonucleotide metabolic process; is a purine ribonucleoside monophosphate metabolic process
Child terms with annotated genes: IMP biosynthetic process (15); IMP catabolic process (8)
